Organism: Danio rerio
Source: Alliance of Genome Resources disease annotations
Evidence codes: IEA electronic annotation

Associated genes (2):
- wnt4 (wingless-type MMTV integration site family, member 4): implicated via orthology, IEA based on WNT4 (Hsa)
- wnt4b (wingless-type MMTV integration site family, member 4b): implicated via orthology, IEA based on WNT4 (Hsa)

Disease: Mullerian aplasia and hyperandrogenism
A disorder of sexual development characterized by primary amenorrhea, an underdeveloped or absent uterus, and clinical hyperandrogenism that has material basis in heterozygous mutation in the WNT4 gene on chromosome 1p36.12.
Identifier: DOID:0111526
Synonyms: Mullerian duct failure and hyperandrogenism; WNT4 deficiency
Parent terms: is a autosomal dominant disease; is a hyperandrogenism; is a disorder of sexual development
